Organism: Homo sapiens
Source: Probes & Drugs

Targets (11):
- CHRNA2 (cholinergic receptor nicotinic alpha 2 subunit): biochemical pActivity 5.02
- CHRNA9 (cholinergic receptor nicotinic alpha 9 subunit): biochemical pActivity 5.02
- CHRNA3 (cholinergic receptor nicotinic alpha 3 subunit): biochemical pActivity 5.02
- CHRNA6 (cholinergic receptor nicotinic alpha 6 subunit): biochemical pActivity 5.02
- CHRNB4 (cholinergic receptor nicotinic beta 4 subunit): biochemical pActivity 5.02
- CHRNB3 (cholinergic receptor nicotinic beta 3 subunit): biochemical pActivity 5.02
- CHRNA7 (cholinergic receptor nicotinic alpha 7 subunit): biochemical pActivity 5.02
- CHRNB2 (cholinergic receptor nicotinic beta 2 subunit): biochemical pActivity 5.02
- CHRNA10 (cholinergic receptor nicotinic alpha 10 subunit): biochemical pActivity 5.02
- CHRNA4 (cholinergic receptor nicotinic alpha 4 subunit): biochemical pActivity 5.02
- CHRNA5 (cholinergic receptor nicotinic alpha 5 subunit): biochemical pActivity 5.02

Compound: PD218779
